FOXA3 (forkhead box A3)
Homo sapiens, ChEA3 tissue library, breast

Content: genes co-expressed with the factor in samples of this tissue

Co-expressed genes (300):
RPS3AP5 DEFB4A KRT8P11 KRT8P36 RP11-709P2.1 AP003419.11 PDZK1P1 TGIF2-RAB5IF RP4-765C7.2 CTD-2574D22.6 AIP ACTG1P11 ACTG1P2 RP11-10G12.1 CTC-490E21.13 SMIM22 SULT1A2 RP11-234B24.6 LRRC23 AP000350.10 RPS6KB2 MRPL55 MTX1 RPS4XP18 IKBKE
CSAG4 SNRPEP2 RP11-889L3.4 SYNGR3 SAA3P POLD4 TMEM191B CTSD GAPDHP40 SPSB2 BLVRB RP4-612B15.2 NT5CP2 NAXE RP11-710M11.1 ASPHD1 RPSAP53 UNC93B3 PMVK CRABP2 GSTT1 PSME2P2 RAC3 LAMTOR2 SECTM1
AC007325.4 HNRNPA1P46 RP3-461F17.3 ACP2 S100A9 TNNI3 JMJD4 SLC39A11 NME4 PPP1CA CYB561D2 RP11-345J13.1 SDF2L1 MSRB1 AC002398.9 KRT18P40 PYCARD COPS7A KRT18P10 CHMP2A RPS16P9 COPS9 TEX19 DCXR RP4-539M6.19
KRTCAP2 SNAPC2 KRT8P39 ADORA1 ERICH2 GAPDH ISG20 SLC44A4 PSMB10 FADD ZNF581 DYRK4 AC104534.3 PAFAH1B3 EMG1 PRR15 ZNF593 KRT18P28 NDUFAF8 S100A14 SLC25A18 TLCD1 SHISA4 RHOV GAMT
KRTCAP3 DGCR6L TMT1B PYCR1 ARFIP2 RPL23AP69 ARMC7 DPM3 CCDC106 VAMP8 CDK2AP2 PSENEN HAGH CORO1B PRADC1 MRPL51 ITPKA SURF1 ACOX2 GOLT1A CGA RP11-692N5.2 GNG13 SSC4D GARIN5A
HAX1 MRPL40P1 LSM10 SAA4 P3H3 SAA2-SAA4 KLHDC9 HMX2 RP11-51F16.8 PSMG3 NENF NUDT18 SCAMP3 C1orf115 CTD-2510F5.6 RP11-312A15.3 GFER RPL5P8 SEC11C FAM174C HHIPL2 RP11-134F2.7 PGLYRP4 ZNF648 GUCD1
SNRNP25 AC019097.7 MICOS10P3 BRMS1 QDPR HINT2 RP11-399N22.3 PRRG2 NTHL1 ST6GALNAC4 FAAH2 STRA13 TCEA3 MRPL21 TEAD4 FAM90A1 TMEM9 OCEL1 RP11-367G18.2 FLYWCH2 RP11-589F5.4 PAOX SYNE4 TMEM270 KRT8P8
SPR DDX28 DMRTC1B NANS COA3 GMPSP1 KREMEN2 TMEM134 NDUFB11 AB019441.29 MRPL24 YIF1A VAC14 RP11-815N9.2 CKB MYPOP KRT19P1 ENKD1 USP5 RPS27P23 BOLA2B GPAT4 SDR16C5 LMTK3 BRF2
CASP9 NDUFV1 KRT18P39 MB MRPL40 TMEM141 CTD-2073O6.1 S100A8 DGCR6 PLA2G15 AL513523.1 AL513523.2 DRC10 SLC18A2 TRIM11 SLC25A5P1 ATP5ME MECR XXBAC-B444P24.10 PHB2 LPCAT3 RPL13AP25 INO80B-WBP1 TMEM265 SNAP47
CTA-351J1.1 MISP POLD2 TM4SF4 PCYT2 NUDT8 CTNNBL1 SMIM19 WFIKKN2 KRT18P25 PPP1R14BP3 HCFC1R1 ODAD3 RUSC1 G6PC3 FUT3 RP11-343H5.4 ISOC2 RPS12P26 SNRPGP2 PRELID1P1 BRINP3 TSR3 NDUFV2 AP2S1
MAPK11 SDHAF1 LGALS4 MRPL12 MLF2 SLC25A1 WARS1 MRPS34 ETV2 OXLD1 STK32C VPS18 GUK1 CRB3 TNNT1 WDR25 EFNA2 TRIM31 DDX56 STUB1 CCDC167 ANTKMT METTL1 FXYD3 BLVRA
KRT18P42 DHRS4L2 RAB26 TMEM187 AGR2 RND1 RAB3A CHMP6 MARCHF9 PEF1 PELI3 UNC93B1 HES6 TIMM17B GRK2 RAB25 RAB20 STYK1 DEFB4B RP11-408P14.1 ZNF853 LGALS3BP APLP1 EDF1 ACD
